Organism: Homo sapiens
Source: GenCC gene-disease validity submissions

Genes (1):
- F5 (coagulation factor V): definitive (autosomal recessive, ClinGen) PMID:3286010 PMID:8900278; strong (autosomal recessive, Labcorp Genetics (formerly Invitae)) PMID:30924984; supportive (autosomal recessive, Orphanet); strong (autosomal recessive, PanelApp Australia) PMID:9576178 PMID:11435304

Disease: congenital factor V deficiency
Identifier: MONDO:0009210
